Factor: TOP1 (DNA topoisomerase I) (part 3 of 4)
Species: Homo sapiens
Database: GTRD 20.06
Method: at least one ChIP-seq meta-cluster of the factor in the promoter, -1000 to +100 bp from the transcription start site

Bound genes, continued:
IGLV1-47, IGLV1-51, IGLV2-33, IGLV3-19, IGLV3-32, IGLV4-69, IGLV6-57, IGLV9-49, IGLVV-66, IGSF11, IK, IKBKB, IKBKB-DT, IKBKE, IKZF2, IKZF3, IKZF4, IKZF5, IL11RA, IL12A, IL12A-AS1, IL12B, IL15, IL15RA, IL17RC,
IL17RD, IL18, IL18R1, IL1RAP, IL20, IL20RA, IL34, IL4I1, IL5, IL5RA, IL6, IL6R, IL6ST, IL6ST-DT, IL7, ILDR2, ILF2, ILKAP, ILRUN, IMMP1L, IMMP2L, IMMT, IMPA1, IMPA2, IMPACT,
IMPDH1, IMPDH2, IMPG1, INAFM1, INAVA, ING1, ING3, ING4, ING5, INHBA, INHBE, INIP, INKA1, INKA2, INO80B, INO80B-WBP1, INO80C, INPP1, INPP4A, INPP4B, INPP5B, INPP5E, INPP5F, INSIG2, INSL6,
INSR, INSYN2B, INTS1, INTS10, INTS11, INTS12, INTS13, INTS14, INTS15, INTS2, INTS3, INTS4, INTS5, INTS6, INTS6-AS1, INTS7, INTS8, INTU, INVS, IP6K1, IP6K2, IP6K3, IPO4, IPO5, IPO8,
IPO9-AS1, IPPK, IQCB1, IQCE, IQCH, IQCH-AS1, IQCN, IQGAP1, IQGAP3, IQSEC1, IQSEC2, IRAG1-AS1, IRAK1BP1, IREB2, IRF1, IRF2, IRF2-DT, IRF3, IRF5, IRF6, IRF7, IRGQ, ISCA2, ISCU, ISG20,
ISG20L2, ISL1, ISL1-DT, ISL2, ISLR2, ISM1, ISOC1, IST1, ISY1, ISY1-RAB43, ITCH, ITFG2-AS1, ITGA1, ITGA10, ITGA3, ITGA9, ITGA9-AS1, ITGAE, ITGAL, ITGB1, ITGB1-DT, ITGB3, ITGB3BP, ITGB5, ITGB8,
ITIH3, ITIH4, ITLN2, ITM2C, ITPKA, ITPR1, ITPR2, ITPRID2, ITPRIP, ITPRIPL1, ITSN1, IVD, IVNS1ABP, IWS1, IZUMO4, JADE2, JAG1, JAK2, JKAMP, JMJD1C, JMJD1C-AS1, JMJD4, JMJD6, JMY, JOSD1,
JPT1, JPT2, JPX, JRK, JRKL, JTB, JTB-DT, JUNB, JUP, KANK1, KANSL1, KANSL1-AS1, KANSL2, KANSL3, KARS1, KAT2A, KAT2B, KAT6A, KAT7, KAT8, KATNA1, KATNB1, KATNBL1, KATNIP, KAZALD1,
KBTBD2, KBTBD3, KBTBD4, KBTBD6, KBTBD6-DT, KBTBD7, KCMF1, KCNAB1, KCNAB2, KCNB1, KCNC3, KCNH1, KCNH3, KCNIP2, KCNIP2-AS1, KCNIP3, KCNJ11, KCNJ13, KCNJ5-AS1, KCNK1, KCNK13, KCNK6, KCNMB4, KCNN3, KCNQ2,
KCNS3, KCNT1, KCP, KCTD1, KCTD10, KCTD12, KCTD14, KCTD16, KCTD18, KCTD2, KCTD20, KCTD21-AS1, KCTD5, KCTD6, KCTD7, KDELR2, KDF1, KDM1A, KDM2A, KDM2B, KDM3A, KDM3B, KDM4A, KDM4B, KDM4C,
KDM4D, KDM5A, KDM5B, KDM7A, KDM8, KDSR, KDSR-DT, KEAP1, KGD4, KHDC4, KHDRBS1, KHDRBS3, KHK, KHNYN, KIAA0319, KIAA0513, KIAA0586, KIAA0753, KIAA0825, KIAA0930, KIAA1143, KIAA1191, KIAA1328, KIAA1586, KIAA1671,
KIAA1958, KIAA2013, KICS2, KIF11, KIF13A, KIF14, KIF15, KIF18A, KIF20B, KIF21A, KIF22, KIF23, KIF23-AS1, KIF26A, KIF26B-AS1, KIF27, KIF2A, KIF2C, KIF3A, KIF3C, KIFAP3, KIFBP, KIFC1, KIFC2, KIFC3,
KITLG, KLC3, KLF11, KLF13, KLF14, KLF2-DT, KLHDC10, KLHDC2, KLHDC3, KLHDC4, KLHDC8B, KLHL11, KLHL17, KLHL20, KLHL21, KLHL24, KLHL26, KLHL27, KLHL28, KLHL3, KLHL35, KLHL36, KLHL7, KLK10, KLK6,
KLLN, KLRG1, KLRK1, KMT2B, KMT2C, KMT2D, KMT2E, KNL1, KNSTRN, KNTC1, KPNA2, KPNA4, KPNA5, KPNB1, KPNB1-DT, KPTN, KRABD2, KRABD5, KRAS, KRCC1, KREMEN1, KRIT1, KRR1, KRT15, KRT19P3,
KRT7, KRT8, KRT8P43, KRTAP2-5P, KRTAP5-5, KRTCAP2, KRTDAP, KSR1, KTN1, KYAT1, L2HGDH, L3HYPDH, L3MBTL1, L3MBTL3, LACTB2, LACTB2-AS1, LAD1, LAMA3, LAMB1, LAMB2, LAMB3, LAMC1, LAMC2, LAMP3, LAMTOR3,
LAMTOR4, LAMTOR5, LAMTOR5-AS1, LANCL1, LANCL2, LAPTM4B, LARP1, LARP4, LARP7, LARS1, LARS2, LASP1, LAT2, LATS2, LBHD1, LBR, LBX2, LCA5, LCA5L, LCE3A, LCLAT1, LCORL, LDHA, LDHB, LDHD,
LDLRAD3, LEFTY1, LEKR1, LEMD2, LEMD3, LENG1, LENG8, LENG8-AS1, LEO1, LEPR, LEPROT, LEPROTL1, LETM2, LETMD1, LFNG, LGALS3BP, LGALS8, LGALS8-AS1, LGI3, LGI4, LGMN, LGR4, LGR6, LHB, LHFPL5,
LHPP, LHX6, LIAS, LIAT1, LIG3, LIG4, LIMA1, LIMCH1, LIMD1, LIMK1, LIMS1, LIMS2, LIN52, LIN7C, LINC-PINT, LINC00051, LINC00240, LINC00466, LINC00471, LINC00513, LINC00574, LINC00609, LINC00612, LINC00616, LINC00620,
LINC00635, LINC00662, LINC00680, LINC00847, LINC00853, LINC00857, LINC00881, LINC00886, LINC00941, LINC00973, LINC01089, LINC01115, LINC01116, LINC01124, LINC01140, LINC01145, LINC01205, LINC01234, LINC01251, LINC01273, LINC01275, LINC01315, LINC01322, LINC01339, LINC01359,
LINC01395, LINC01399, LINC01409, LINC01426, LINC01547, LINC01567, LINC01569, LINC01572, LINC01585, LINC01600, LINC01607, LINC01635, LINC01637, LINC01703, LINC01730, LINC01775, LINC01778, LINC01844, LINC01849, LINC01864, LINC01890, LINC01902, LINC01910, LINC01962, LINC01990,
LINC02014, LINC02026, LINC02028, LINC02029, LINC02068, LINC02093, LINC02168, LINC02172, LINC02215, LINC02236, LINC02268, LINC02280, LINC02321, LINC02324, LINC02352, LINC02356, LINC02361, LINC02366, LINC02372, LINC02453, LINC02454, LINC02482, LINC02518, LINC02552, LINC02593,
LINC02615, LINC02709, LINC02716, LINC02722, LINC02724, LINC02733, LINC02739, LINC02762, LINC02764, LINC02777, LINC02800, LINC02875, LINC02901, LINC02944, LINC02980, LINC03011, LINC03014, LINC03050, LINC03051, LINC03065, LINC03126, LINC03143, LINC03146, LINGO1, LINS1,
LIPA, LIPT1, LIX1, LLGL2, LLPH, LLPH-DT, LMAN1L, LMAN2, LMAN2L, LMBR1, LMBRD1, LMBRD2, LMF1, LMNA, LMNB1, LMNB1-DT, LMNB2, LMO1, LMO2, LMO4, LMO7, LMTK3, LMX1B, LMX1B-DT, LNC-LBCS,
LNCOC1, LNP1, LNPEP, LNPK, LOC100130612, LOC100289230, LOC100422399, LOC100507250, LOC100652758, LOC100996437, LOC100996660, LOC101927259, LOC101927344, LOC101927413, LOC101927468, LOC101927495, LOC101927609, LOC101927687, LOC101927847, LOC101927993, LOC101928053, LOC101928796, LOC101928893, LOC101928965, LOC101928994,
LOC101929270, LOC101929488, LOC101929566, LOC102724087, LOC105369147, LOC105369167, LOC105369885, LOC105370047, LOC105370061, LOC105370532, LOC105370792, LOC105371062, LOC105371083, LOC105371240, LOC105371430, LOC105371773, LOC105372165, LOC105372295, LOC105372430, LOC105372480, LOC105372710, LOC105373888, LOC105377329, LOC105378305, LOC105378933,
LOC105379109, LOC107984643, LOC107984948, LOC107985020, LOC107985532, LOC107985792, LOC107986277, LOC122526780, LOC124900192, LOC124900270, LOC124900275, LOC124900316, LOC124900339, LOC124900372, LOC124900430, LOC124901355, LOC124901405, LOC124901619, LOC124901990, LOC124902108, LOC124902280, LOC124902453, LOC124902629, LOC124902860, LOC124903398,
LOC124903523, LOC124903667, LOC124903931, LOC124904039, LOC124904048, LOC124904154, LOC124904522, LOC124904546, LOC124904634, LOC124904642, LOC124904686, LOC124904695, LOC124904795, LOC124904890, LOC124904917, LOC124905119, LOC124905134, LOC124905716, LOC124906892, LOC124907725, LOC127814295, LOC284788, LOC388282, LOC389602, LOC613206,
LOC729732, LOH12CR2, LONP1, LONP2, LOXHD1, LOXL2, LPAR2, LPAR3, LPCAT2, LPCAT3, LPCAT4, LPGAT1, LPGAT1-AS1, LPO, LPP-AS2, LPXN, LRAT, LRATD2, LRBA, LRCH3, LRFN2, LRFN3, LRFN4, LRG1, LRIF1,
LRIG1, LRIG2, LRIG2-DT, LRP10, LRP11, LRP12, LRP2BP, LRP3, LRP4, LRP4-AS1, LRP6, LRPPRC, LRRC1, LRRC10B, LRRC14, LRRC27, LRRC28, LRRC37A11P, LRRC37A3, LRRC37A5P, LRRC37A6P, LRRC37B, LRRC40, LRRC45, LRRC46,
LRRC47, LRRC49, LRRC56, LRRC57, LRRC58, LRRC59, LRRC8A, LRRC8C, LRRC8C-DT, LRRC8D, LRRC8E, LRRD1, LRRFIP1, LRRIQ3, LRRN4, LRRTM2, LRRTM3, LRTM2, LRWD1, LSM1, LSM10, LSM11, LSM14A, LSM14B, LSM2,
LSM4, LSM5, LSM6, LSM7, LSM8, LSP1, LSR, LTA4H, LTAP1, LTBP1, LTBP2, LTBP4, LTC4S, LTK, LTN1, LTO1, LUC7L, LUC7L2, LUC7L3, LUCAT1, LUM, LURAP1L, LUZP1, LXN, LY6G5C,
LYAR, LYN, LYNX1, LYPD3, LYPD5, LYPLA1, LYPLA2, LYPLAL1, LYRM1, LYRM2, LYRM7, LYRM9, LYSET, LYSMD2, LYSMD3, LZIC, LZTFL1, LZTR1, LZTS1, LZTS2, M1AP, M6PR, MACC1, MACF1, MACIR,
MACO1, MACROD1, MAD1L1, MAEA, MAF1, MAFA, MAFG, MAGED2, MAGEF1, MAGOH, MAGOH-DT, MAIP1, MAK16, MAL2, MALAT1, MALL, MALSU1, MAML1, MAML2, MAN1A1, MAN1A2, MAN2A2, MAN2C1, MANBAL, MANCR,
MANEAL, MAP1B, MAP1LC3B, MAP2, MAP2K1, MAP2K2, MAP2K3, MAP2K4, MAP2K5, MAP2K5-DT, MAP2K7, MAP3K1, MAP3K10, MAP3K11, MAP3K12, MAP3K13, MAP3K14, MAP3K21, MAP3K3, MAP3K4, MAP3K4-AS1, MAP3K5, MAP3K6, MAP3K7, MAP3K8,
MAP4, MAP4K1, MAP4K3-DT, MAP4K4, MAP4K5, MAP7, MAP7-AS1, MAPDA, MAPK1, MAPK10, MAPK13, MAPK14, MAPK1IP1L, MAPK4, MAPK6, MAPK6-DT, MAPK8, MAPKAP1, MAPKAPK2, MAPKAPK3, MAPKAPK5, MAPKAPK5-AS1, MAPKBP1, MAPRE2, MAPT,
MARCHF10, MARCHF3, MARCHF4, MARCHF7, MARCHF8, MARK1, MARK2, MARK3, MARK4, MARS1, MARS2, MARVELD1, MARVELD2, MASCRNA, MAST3, MAST4, MASTL, MAT2A, MAT2B, MATCAP2, MATN1, MATN2, MATR3, MAU2, MAX,
MB, MBD1, MBD3, MBD4, MBD5, MBD6, MBL1P, MBLAC2, MBNL1, MBNL2, MBOAT1, MBTPS1, MBTPS2, MC1R, MC3R, MC4R, MC5R, MCAT, MCC, MCCC1, MCCC2, MCEE, MCF2L2, MCFD2, MCL1,
MCM2, MCM3AP, MCM7, MCM8, MCM8-AS1, MCM9, MCMBP, MCOLN1, MCOLN3, MCRIP2, MCRS1, MCTP2, MCU, MCUB, MDC1, MDFI, MDFIC, MDH1, MDH1B, MDH2, MDK, MDM2, MDN1, MDP1, ME1,
MEA1, MEAF6, MECOM, MED11, MED12L, MED13, MED13L, MED15, MED17, MED19, MED20, MED23, MED24, MED29, MED30, MED4, MED6, MED8, MEF2A, MEF2C, MEF2C-AS1, MEGF6, MEGF8, MEGF9, MEIS2,
MELK, MEMO1, MEN1, MEPCE, MESP1, MET, METAP1, METAP1D, METAP2, Metazoa_SRP, METRNL, METTL13, METTL14-DT, METTL15, METTL16, METTL17, METTL18, METTL21A, METTL22, METTL23, METTL25, METTL25B, METTL26, METTL27, METTL2A,
METTL2B, METTL5, METTL8, MEX3C, MFAP2, MFGE8, MFN1, MFN2, MFNG, MFSD1, MFSD11, MFSD12, MFSD8, MGAT3, MGAT4A, MGAT4B, MGAT5, MGAT5B, MGLL, MGME1, MGRN1, MGST1, MGST2, MIA2, MIA2-AS1,
MIAT, MIB1, MIB2, MICA, MICAL2, MICAL3, MICB, MICOS10, MICOS10-DT, MICOS13, MICU2, MID1, MIDEAS, MIDEAS-AS1, MIDN, MIEF1, MIER1, MIF4GD, MIF4GD-DT, MIGA1, MIGA2, MIIP, MILIP, MIMS1, MINCR,
MINDY1, MINDY2, MINDY2-DT, MINK1, MIOS, MIPEP, MIPEPP3, MIPOL1, MIR100HG, MIR1245B, MIR1258, MIR1289-1, MIR1293, MIR1302-3, MIR138-1, MIR148B, MIR153-1, MIR181A2HG, MIR191, MIR1915, MIR1915HG, MIR193BHG, MIR203A, MIR2113HG, MIR222,
MIR301B, MIR3130-1, MIR3143, MIR3153, MIR3178, MIR3181, MIR3189, MIR3193, MIR31HG, MIR320A, MIR3613, MIR3621, MIR3646, MIR3663, MIR3678, MIR375, MIR378D2HG, MIR3912, MIR3936HG, MIR3939, MIR4258, MIR4300HG, MIR4449, MIR4453HG, MIR4470,
MIR4482, MIR4488, MIR4498, MIR449C, MIR4505, MIR4512, MIR4515, MIR4519, MIR4522, MIR4634, MIR4665, MIR4672, MIR4692, MIR4697HG, MIR4710, MIR4716, MIR4727, MIR4733, MIR4734, MIR4754, MIR4757, MIR4795, MIR5087, MIR5091, MIR5093,
MIR548AL, MIR5588, MIR567, MIR5695, MIR5696, MIR5700, MIR5702, MIR5708, MIR574, MIR5787, MIR584, MIR6068, MIR6090, MIR615, MIR6165, MIR618, MIR638, MIR647, MIR6728, MIR6781, MIR6790, MIR6835, MIR7111, MIR7153, MIR7155,
MIR759, MIR760, MIR762HG, MIR7854, MIR7974, MIR7977, MIR9-1HG, MIRLET7A2, MIRLET7I, MIRLET7IHG, MIS12, MIS18BP1, MISFA, MISO1, MISP3, MITD1, MIX23, MKKS, MKLN1, MKLN1-AS, MKNK1, MKNK2, MKRN2, MKRN3, MKS1,
MLEC, MLF1, MLF1-DT, MLF2, MLH1, MLKL, MLLT10, MLLT3, MLPH, MLST8, MLX, MMADHC, MMD, MMP10, MMP11, MMP16, MMP20-AS1, MMP24OS, MMP28, MMP7, MMRN1, MMS19, MMS22L, MMUT, MN1,
MNAT1, MND1, MNT, MOAP1, MOB1A, MOB1B, MOB3A, MOB3B, MOB4, MOCS2, MOCS2-DT, MOK, MON1A, MON2, MORF4L1, MORN2, MORN5, MOV10L1, MPC1, MPC2, MPHOSPH10, MPHOSPH10P1, MPHOSPH6, MPHOSPH9, MPI,
MPLKIP, MPO, MPP2, MPP7, MPPE1, MPV17, MPZ, MPZL1, MPZL2, MR1, MRAP2, MRAS, MRC2, MRE11, MRFAP1L1, MRFAP1L2, MRGPRG-AS1, MRM1, MRM2, MRM3, MRNIP, MRNIP-DT, MRO, MROH1, MROH6,
MROH8, MRPL1, MRPL10, MRPL11, MRPL12, MRPL13, MRPL15, MRPL16, MRPL17, MRPL21, MRPL22, MRPL24, MRPL27, MRPL3, MRPL30, MRPL32, MRPL33, MRPL34, MRPL35, MRPL38, MRPL39, MRPL4, MRPL40, MRPL43, MRPL44,
MRPL45, MRPL46, MRPL48, MRPL49, MRPL50, MRPL51, MRPL53, MRPL57, MRPL58, MRPS11, MRPS12, MRPS14, MRPS17, MRPS18B, MRPS18C, MRPS21, MRPS22, MRPS23, MRPS24, MRPS27, MRPS28, MRPS31, MRPS31P5, MRPS33, MRPS35,
MRPS5, MRPS6, MRPS7, MRPS9, MRPS9-AS2, MRRF, MRS2, MRTFA, MRTFB, MS4A6E, MSANTD2, MSANTD2-AS1, MSANTD4, MSC-AS1, MSH2, MSH3, MSH4, MSH5, MSH5-SAPCD1, MSI2, MSL3P1, MSLN, MSMP, MSRA, MSRB3,
MST1R, MSX2, MT-ATP6, MT-ATP8, MT-CO1, MT-CYB, MT-ND1, MT-ND2, MT-ND5, MT-ND6, MT-RNR1, MT-RNR2, MT-TA, MT-TC, MT-TE, MT-TF, MT-TH, MT-TI, MT-TK, MT-TL1, MT-TL2, MT-TM, MT-TN, MT-TP, MT-TQ,
MT-TS1, MT-TS2, MT-TT, MT-TV, MT-TW, MT-TY, MT1F, MT1X, MT2A, MTA1, MTA2, MTAP, MTARC2, MTBP, MTCH1, MTCH2, MTCL1, MTCL2, MTCO3P12, MTCP1, MTDH, MTERF1, MTERF2, MTERF3, MTERF4,
MTF1, MTF2, MTFR1, MTFR1L, MTFR2, MTG2, MTHFD1, MTHFD1L, MTHFD2, MTHFD2L, MTHFSD, MTIF2, MTLN, MTMR10, MTMR11, MTMR12, MTMR14, MTMR2, MTMR3, MTMR9, MTND1P15, MTO1, MTOR, MTPN, MTR,
MTRES1, MTRF1, MTRF1L, MTRFR, MTSS1, MTTP, MTUS1, MTUS1-DT, MTUS2, MTX1, MUC1, MUC13, MUCL1, MUL1, MUS81, MVB12A, MVD, MVP, MXD1, MXI1, MXRA7, MYADM, MYBBP1A, MYBL1, MYC,
MYCBP, MYCBP2, MYG1, MYH10, MYH15, MYH9, MYH9-DT, MYL11, MYL6B, MYO15B, MYO18A, MYO19, MYO1B, MYO1D, MYO1E, MYO3B-AS1, MYO5A, MYO5B, MYO5C, MYO7A, MYO9A, MYO9B, MYOF, MYOM1, MYORG,
MYPN, MYSM1, MZT2A, N4BP1, NAA15, NAA16, NAA25, NAA30, NAA35, NAA38, NAA40, NAA50, NAA50P2, NAA60, NAAA, NABP1, NABP2, NACA, NACC2, NADK, NAE1, NAF1, NAGA, NAGK, NAIP,
NALT1, NAMPT, NAMPT-AS1, NANOS1, NANP, NANS, NAP1L4, NAPA, NAPB, NAPEPLD, NAPG, NARF, NARF-AS2, NARS1, NARS2, NASP, NAT10, NATD1, NAV1, NBAS, NBEAL1, NBN, NBPF1, NBPF11, NBPF3,
NBR1, NCALD, NCAM1, NCAM1-AS2, NCAPD2, NCAPD3, NCAPG, NCAPG2, NCAPH, NCBP2, NCBP2AS2, NCBP3, NCDN, NCEH1, NCK1, NCK1-DT, NCKAP1, NCMAP, NCOA2, NCOA3, NCOA4, NCOA5, NCOA7, NCOR1, NCOR2,
NDEL1, NDFIP1, NDFIP2, NDFIP2-AS1, NDNF, NDRG1, NDRG3, NDRG4, NDST1, NDST2, NDST3, NDUFA10, NDUFA12, NDUFA13, NDUFA2, NDUFA3, NDUFA5, NDUFA6, NDUFA6-DT, NDUFA8, NDUFA9, NDUFAF1, NDUFAF3, NDUFAF4, NDUFAF5,
NDUFAF6, NDUFB1, NDUFB10, NDUFB2, NDUFB5, NDUFB8, NDUFB9, NDUFC1, NDUFC2, NDUFC2-KCTD14, NDUFS2, NDUFS3, NDUFS4, NDUFS5, NDUFS7, NDUFS8, NDUFV1, NDUFV1-DT, NDUFV2, NDUFV3, NEAT1, NEBL, NECAB2, NECAP1, NECAP2,
NECTIN1, NECTIN2, NEDD1, NEDD4, NEDD4L, NEDD8, NEDD8-MDP1, NEDD9, NEIL1, NEIL2, NEIL3, NEK1, NEK10, NEK11, NEK2, NEK2-DT, NEK3, NEK4, NEK6, NEK7, NEK8, NEK9, NELFA, NELFE, NEMF,
NEMP2, NEMP2-DT, NEO1, NEPRO-AS1, NES, NET1, NEU1, NEU3, NEURL1-AS1, NEURL2, NEURL3, NEURL4, NF1, NF2, NFAT5, NFATC2IP, NFATC3, NFATC4, NFE2, NFE2L2, NFIA, NFIB, NFIC, NFIL3, NFKB1,
NFKB2, NFKBIB, NFKBID, NFKBIL1, NFKBIZ, NFS1, NFU1, NFXL1, NFYA, NFYC, NGEF, NGFR, NGLY1, NHEJ1, NHLRC3, NHSL3, NIBAN2, NICOL1, NID2, NIFK-AS1, NIN, NIPA1, NIPA2, NIPAL1, NIPAL2,
NIPBL, NIPSNAP1, NIPSNAP2, NIT1, NIT2, NKAIN1, NKAIN3, NKAIN4, NKAPD1, NKIRAS1, NKIRAS2, NKRF, NKTR, NKX2-1, NKX3-2, NLE1, NLRC5, NLRP1, NLRX1, NMD3, NME1, NME1-NME2, NME6, NME7, NMNAT1,
NMNAT3, NMRAL1, NMRK1, NMT1, NMU, NNMT, NOA1, NOAZFP, NOB1, NOC3L, NOCT, NOD1, NOL11, NOL12, NOL3, NOL4L, NOL4L-DT, NOL7, NOL8, NOL9, NOLC1, NOP10, NOP14, NOP16, NOP2,
NOP56, NOP58, NOP9, NOPCHAP1, NOS1AP, NOS3, NOSIP, NOTCH2P1, NOX5, NPAT, NPC2, NPDC1, NPHP4, NPHS1, NPLOC4, NPM1, NPM3, NPNT, NPPB, NPR1, NPR3, NPRL2, NPTN, NQO1, NQO1-AS1,
NQO1-DT, NQO2, NQO2-AS1, NR1D1, NR1H2, NR1H3, NR2C1, NR2C2, NR2C2AP, NR2F1, NR2F1-AS1, NR2F2, NR2F2-AS1, NR3C1, NR3C2, NR4A2, NR4A3, NR6A1, NRAV, NRBF2, NRDC, NRDE2, NREP, NRF1, NRG2,
NRN1L, NRP1, NRP2, NRSN2, NRTN, NRXN1, NSA2, NSD2, NSD3, NSFL1C, NSG2, NSL1, NSMAF, NSMCE1, NSMCE2, NSMCE3, NSMCE4A, NSRP1, NSUN2, NSUN3, NSUN4, NSUN6, NT5C2, NT5C3A, NT5DC1,
NT5DC3, NT5E, NT5M, NTAN1, NTAQ1, NTF3, NTHL1, NTMT1, NTN3, NTN4, NTRK1, NTSR1, NUAK2, NUB1, NUBPL, NUCB2, NUCLEOLIN, NUDC, NUDCD1, NUDCD2, NUDCD3, NUDT1, NUDT12, NUDT15, NUDT16,
NUDT16-DT, NUDT17, NUDT3, NUDT6, NUDT8, NUDT9, NUF2, NUFIP1, NUFIP2, NUMA1, NUMBL, NUP107, NUP133, NUP153, NUP188, NUP205, NUP214, NUP35, NUP37, NUP42, NUP43, NUP50, NUP50-DT, NUP54, NUP58,
NUP62, NUP85, NUP88, NUP93, NUP93-DT, NUS1, NUSAP1, NUTM1, NVL, NWD1, NXF1, NXN, NXPE3, NYAP1, NYAP2, OARD1, OAS1, OAS3, OASL, OAT, OAZ1, OAZ2, OCIAD1, OCIAD2, OCLN,
ODAD1, ODAD4, ODC1, ODF2, ODF2L, ODR4, OGA, OGDH, OGFOD2, OGFOD3, OGFR, OGFRL1, OGT, OIP5, OIP5-AS1, OLA1, OLFM1, OLFM2, OLFML2A, OLFML2B, OLFML3, OLMALINC, OMA1, OOSP1P1, OPA1,
OPLAH, OPN1SW, OPN3, OR1X5P, OR51B5, OR51Q1, OR7E14P, OR8A1, OR8B10P, ORAI3, ORC1, ORC2, ORC3, ORC4, ORC5, ORC6, ORMDL1, ORMDL3, OS9, OSBP2, OSBPL10, OSBPL1A, OSBPL3, OSBPL5, OSCAR,
OSCP1, OSGEPL1, OSGEPL1-AS1, OSGIN1, OSGIN2, OSMR, OSR2, OST4, OSTF1, OTOF, OTUD1, OTUD3, OTUD6B, OTUD6B-AS1, OTUD7B, OXCT1, OXR1, OXSM, OXSR1, OXTR, P2RX5, P2RY11, P3H1, P3H2, P3H2-AS1,
P4HA1, PA2G4, PAAF1, PABIR1, PABIR2, PABIR3, PABPC1, PABPC4, PABPN1, PACRGL, PACS1, PACS2, PACSIN2, PACSIN3, PAF1, PAFAH2, PAIP1, PAIP2, PAK1, PAK1IP1, PAK2, PAK4, PALB2, PALLD, PALM,
PALM3, PALS1, PAM, PANK1-AS1, PANK2, PANK3, PANX1, PAPLN, PAPOLG, PAPSS1, PAQR3, PAQR4, PAQR8, PARAIL, PARK7, PARL, PARM1, PARN, PARP1, PARP14, PARP16, PARP2, PARP3, PARP8, PARP9,
PARPBP, PARS2, PARVA, PARVB, PATL2, PAWR, PAWRP1, PAX4, PAX6, PAXBP1, PAXBP1-AS1, PAXIP1, PAXIP1-DT, PBDC1, PBK, PBRM1, PBX1, PBX2, PBX3, PBX4, PC, PCAT7, PCBD2, PCBP1, PCBP1-AS1,
PCBP2, PCBP3, PCBP4, PCCA, PCCB, PCDH1, PCDHAC1, PCDHAC2, PCDHGA10, PCED1A, PCED1B, PCGF3, PCGF5, PCID2, PCLAF, PCLO, PCMTD1, PCMTD2, PCNA, PCNP, PCNX1, PCNX2, PCNX3, PCNX4, PCNX4-DT,
PCOLCE2, PCP4, PCSK1, PCSK5, PCSK6, PCSK7, PCSK9, PCTP, PCYOX1, PCYT1A, PDCD10, PDCD11, PDCD2, PDCD2L, PDCD4, PDCD5, PDCD6, PDCD6IP, PDCD7, PDCL, PDCL3, PDE11A, PDE2A, PDE3B, PDE4A,
PDE4B, PDE4D, PDE4D-AS1, PDE4DIPP6, PDE5A, PDE6D, PDE7A, PDE7B-AS1, PDHB, PDIA4, PDIA5, PDIA6, PDK1, PDK2, PDK4, PDLIM1, PDLIM5, PDLIM7, PDP1, PDP2, PDPK1, PDRG1, PDS5B, PDSS1, PDXDC1,
PDXK, PDZD2, PDZD7, PDZD8, PDZD9, PEAK1, PEBP4, PECR, PELI1, PELI2, PELI3, PELO, PELO-AS1, PER1, PER2, PERM1, PEX1, PEX10, PEX11A, PEX11B, PEX13, PEX14, PEX16, PEX2, PEX26,
PEX3, PEX39, PEX5, PEX7, PFAS, PFDN1, PFDN5, PFKFB2, PFKFB3, PFKFB3-AS1, PFKL, PFKM, PFKP, PFN2, PFN4, PGAM1, PGAM5, PGAP1, PGAP2, PGAP3, PGBD1, PGBD4, PGCKA1, PGD, PGF,
PGGT1B, PGLS, PGLS-DT, PGM1, PGM2, PGM2L1, PGM3, PGRMC2, PHACTR2, PHACTR4, PHAF1, PHAX, PHB1, PHB2, PHC1, PHC2, PHETA1, PHF1, PHF11, PHF12, PHF13, PHF14, PHF20L1, PHF23, PHF3,
PHF6, PHGDH, PHIP, PHKA1, PHKA2, PHKG2, PHLDA1-AS1, PHLDB1, PHLPP1, PHLPP2, PHOSPHO1, PHOSPHO2, PHRF1, PHTF1, PHTF2, PHYH, PHYHIP, PHYKPL, PIBF1, PIDD1, PIERCE2, PIGB, PIGBOS1, PIGC, PIGG,
PIGH, PIGK, PIGL, PIGO, PIGO-AS1, PIGP, PIGT, PIGU, PIGV, PIGZ, PIH1D1, PIH1D2, PIK3CA, PIK3CA-DT, PIK3CD, PIK3IP1, PIK3R1, PIK3R2, PIK3R4, PIKFYVE, PIN1, PIN1-DT, PINK1, PINX1, PIP4K2B,
PIP4P2, PIP5K1A, PIP5KL1, PIPOX, PISD, PITHD1, PITPNB, PITPNC1, PITPNM2, PITPNM3, PITRM1, PITX2, PITX3, PIWIL4, PJA2, PJVK, PKD1L2, PKD2, PKD2L1, PKD2L2, PKIB, PKM, PKMP3, PKMYT1, PKN3,
PKNOX1, PKP3, PKP4, PKP4-AS1, PLA2G12A, PLA2G15, PLA2G1B, PLA2G4A, PLA2G4D, PLA2G4E-AS1, PLA2G6, PLAAT3, PLAC8, PLAC9, PLAG1, PLAGL1, PLAT, PLAUR, PLB1, PLCB2, PLCB3, PLCB4, PLCD3, PLCG1, PLCH1,
PLCL1, PLCL2, PLCXD2, PLD1, PLD3, PLEC, PLEK2, PLEKHA1, PLEKHA6, PLEKHA7, PLEKHA8, PLEKHA8P1, PLEKHD1, PLEKHF2, PLEKHG1, PLEKHG2, PLEKHG4, PLEKHG5, PLEKHG6, PLEKHH1, PLEKHH2, PLEKHM1, PLEKHM3, PLEKHO2, PLGRKT,
PLIN1, PLIN3, PLK1, PLK2, PLK3, PLK4, PLPBP, PLPP1, PLPP3, PLPP5, PLPP6, PLPPR2, PLRG1, PLS1, PLSCR1, PLSCR4, PLXDC1, PLXNA2, PLXNC1, PM20D2, PMAIP1, PMEL, PMF1, PMF1-BGLAP, PMP22,
PMPCA, PMS1, PMS2, PMS2CL, PMS2P3, PNISR, PNO1, PNP, PNPLA6, PNPLA8, PNPO, PNPT1, PNRC1, PNRC1-DT, PNRC2, POC1A, POC5, POFUT3, POFUT4, POGK, POGLUT1, POGLUT2, POLA2, POLB, POLD1,
POLD4, POLDIP2, POLDIP3, POLE, POLE2, POLE3, POLE4, POLG, POLG-DT, POLG2, POLH, POLI, POLK, POLN, POLR1A, POLR1B, POLR1C, POLR1E, POLR1H, POLR1HASP, POLR2B, POLR2C, POLR2E, POLR2F, POLR2F-AS1,
POLR2G, POLR2I, POLR2K, POLR3A, POLR3B, POLR3C, POLR3D, POLR3E, POLR3F, POLR3G, POLR3H, POM121, POMK, POMP, POMT2, PON3, POP1, POP4, POPDC3, POR, POT1, POU2AF1, POU2F1, POU2F3, POU6F1,
POU6F2, PPA1, PPA2, PPARD, PPBPP2, PPCDC, PPCS, PPFIA1, PPFIA3, PPFIBP1, PPFIBP2, PPHLN1, PPIA, PPIAP68, PPIB, PPIC, PPID, PPIE, PPIEL, PPIF, PPIG, PPIH, PPIL2, PPIL3, PPIL4,
PPIP5K2, PPM1B, PPM1F, PPM1G, PPM1H, PPM1J, PPM1L, PPM1N, PPME1, PPOX, PPP1CA, PPP1CB, PPP1R10, PPP1R11, PPP1R12A, PPP1R12B, PPP1R14B, PPP1R14B-AS1, PPP1R16A, PPP1R18, PPP1R2, PPP1R37, PPP1R3B, PPP1R3D, PPP1R42,
PPP1R8, PPP1R9A, PPP2CA, PPP2CB, PPP2R1B, PPP2R3A, PPP2R3B, PPP2R3C, PPP2R5A, PPP2R5E, PPP3CA, PPP3CA-DT, PPP3CB, PPP3CB-AS1, PPP3CC, PPP4R1, PPP4R3B, PPP5C, PPP6C, PPP6R1, PPP6R2, PPP6R3, PPRC1, PPT1, PPWD1,
PRAG1, PRANCR, PRC1-AS1, PRCD, PRCP, PRDM1, PRDM10, PRDM12, PRDM15, PRDM16, PRDM2, PRDM8, PRDM8-AS1, PRDX1, PRDX2, PRDX4, PRDX5, PRDX6, PREB, PRECSIT, PRELID3B, PRELID3BP5, PREP, PREPL, PREX1,
PRICKLE1, PRIM2, PRKAA2, PRKAB1, PRKAB1-AS1, PRKAB2, PRKACA, PRKACB, PRKAG1, PRKAG2, PRKAR1A, PRKAR2A, PRKAR2A-AS1, PRKCA, PRKCD, PRKCE, PRKCH, PRKCH-AS1, PRKCI, PRKCSH, PRKCZ, PRKD2, PRKD3, PRKD3-DT, PRKG1-AS1,
PRKG2-AS1, PRKRA, PRKRIP1, PRMT2, PRMT2IP, PRMT5, PRMT5-DT, PRMT7, PRMT9, PRND, PRNP, PRNT, PRO1804, PROC, PROCA1, PROCR, PRORP, PRORSD1P, PROS1, PROSER1, PROSER2, PROSER3, PROX2, PRPF18, PRPF19,
PRPF38A, PRPF39, PRPF39-DT, PRPF40A, PRPF40B, PRPF6, PRPF8, PRPS1, PRPSAP1, PRPSAP2, PRR13, PRR14L, PRR29, PRRC1, PRRC2A, PRRC2C, PRRG2, PRRG4, PRRT1B, PRRT2, PRRT3-AS1, PRRT4, PRSS12, PRSS16, PRSS22,
PRSS23, PRSS35, PRSS48, PRSS8, PRTN3, PRUNE1, PRUNE2, PRXL2A, PRXL2C, PSAP, PSAT1, PSCA, PSD, PSD3, PSEN1, PSMA1, PSMA2, PSMA2P3, PSMA3, PSMA4, PSMA5, PSMA6, PSMA7, PSMB1, PSMB2,
PSMB3, PSMB4, PSMB5, PSMB6, PSMB8, PSMB9, PSMC1, PSMC2, PSMC3, PSMC3IP, PSMC4, PSMC5, PSMC6, PSMD11, PSMD12, PSMD14, PSMD14-DT, PSMD2, PSMD3, PSMD5, PSMD6, PSMD8, PSME3, PSMF1, PSMG1,
PSMG2, PSMG3, PSMG4, PSORS1C1, PSPC1, PSPH, PSRC1, PSTK, PTAR1, PTBP3, PTCD1, PTCD2, PTCD3, PTCH1, PTDSS1, PTEN, PTGER2, PTGER4, PTGES, PTGES2, PTGES2-DT, PTGES3, PTGR1, PTGR2, PTGS2,
PTK2B, PTK6, PTK7, PTMS, PTP4A1, PTP4A2, PTPA, PTPDC1, PTPMT1, PTPN11, PTPN13, PTPN18, PTPN2, PTPN21, PTPN23, PTPN4, PTPN9, PTPRA, PTPRE, PTPRF, PTPRJ, PTPRK, PTPRN, PTRH2, PTRHD1,
PTS, PTTG1IP, PUM1, PUM2, PURB, PUS10, PUS3, PUS7, PUS7L, PVR, PVT1, PWP1, PWWP2A, PXK, PXMP2, PXN-AS1, PXT1, PXYLP1, PYCR2, PYGB, PYGO1, PYM1, PYROXD2, PYURF, QRICH1,
QSOX1, QTRT1, R3HCC1, R3HDM2, R3HDM2-DT, RAB10, RAB11A, RAB11FIP1, RAB11FIP2, RAB11FIP5, RAB13, RAB14, RAB17, RAB18, RAB19, RAB1A, RAB21, RAB23, RAB25, RAB26, RAB27A, RAB27B, RAB28, RAB29, RAB30,
RAB30-DT, RAB31, RAB33B, RAB33B-AS1, RAB35, RAB35-AS1, RAB36, RAB37, RAB3D, RAB3GAP2, RAB3IL1, RAB3IP, RAB3IP-DT, RAB40B, RAB4A, RAB4A-AS1, RAB4B, RAB5IF, RAB6A, RAB7A, RAB8A, RABAC1, RABEP1, RABEP2, RABEPK,
RABGAP1, RABGAP1L, RABGAP1L-DT, RABGGTA, RABGGTB, RABIF, RAC1, RAC2, RAC3, RACK1, RAD1, RAD17, RAD18, RAD21, RAD21L1, RAD23B, RAD50, RAD51, RAD51-AS1, RAD51B, RAD51D, RAD52, RAD54B, RAD54L, RAD9A,
RAD9B, RADIL, RAET1E-AS1, RAG1, RAI1, RAI14, RALA, RALGAPA1, RALGAPB, RALGPS1, RALY, RAMP1, RAN, RANBP10, RANBP2, RANBP6, RANBP9, RANGRF, RAP2C, RAPGEF2, RAPGEF6, RARS1, RARS2, RASA1, RASAL2,
RASAL2-AS1, RASD1, RASGEF1C, RASGRP3, RASL11A, RASSF4, RASSF5, RASSF6, RAVER1, RAVER2, RB1CC1, RBAK, RBAK-RBAKDN, RBBP5, RBBP6, RBBP8, RBBP8NL, RBBP9, RBCK1, RBFA, RBFOX2, RBIS, RBL1, RBM12B, RBM12B-DT,
RBM14, RBM14-RBM4, RBM15, RBM15B, RBM17, RBM18, RBM19, RBM20, RBM22, RBM23, RBM25, RBM26, RBM27, RBM27-POU4F3, RBM28, RBM34, RBM39, RBM4, RBM43, RBM45, RBM47, RBM48, RBM4B, RBM6, RBM7
